Organism: Homo sapiens
Source: Probes & Drugs

Targets (4):
- ACHE (acetylcholinesterase (Yt blood group)): biochemical pActivity 4.84
- BCHE (butyrylcholinesterase): biochemical pActivity 5.26
- MAOA (monoamine oxidase A): cellular pActivity 5.07
- MAOB (monoamine oxidase B): cellular pActivity 4.73

Compound: Tetra-hydro-isoquinoline derivative 1
